# Familial Thoracic Aortic Aneurysm 6

Organism: Rattus norvegicus
Source: Rat Genome Database disease ontology annotations
Evidence codes: ISO sequence orthology

Genes annotated directly (5):
- Acta2 (actin alpha 2, smooth muscle): ISO from CTD; ISO from OMIM; ISO from ClinVar PMID:15138499
- Slc2a10 (solute carrier family 2 member 10): ISO from ClinVar PMID:25741868
- Fbn1 (fibrillin 1): ISO from ClinVar PMID:25741868
- Smad3 (SMAD family member 3): ISO from ClinVar PMID:25741868
- Tgfbr1 (transforming growth factor, beta receptor 1): ISO from ClinVar PMID:25741868

Identifier: DOID:9001516
Synonyms: AAT6; familial thoracic aortic aneurysm with livedo reticularis and iris flocculi
Parent terms: is a thoracic aortic aneurysm; is a Livedo Reticularis
